microRNA set: Alcohol use disorder
Species: Homo sapiens
Database: miEAA, MNDR precursor

microRNAs (1):
hsa-mir-146a
